# CAMLG

Organism: Homo sapiens
Source: miEAA, miRTarBase mature

microRNAs (70):
hsa-miR-1273h-5p, hsa-miR-149-3p, hsa-miR-1827, hsa-miR-188-5p, hsa-miR-30b-3p, hsa-miR-30c-1-3p, hsa-miR-30c-2-3p, hsa-miR-3120-5p, hsa-miR-335-5p, hsa-miR-33a-3p, hsa-miR-3609, hsa-miR-3613-3p, hsa-miR-3664-5p, hsa-miR-3689a-3p, hsa-miR-3689b-3p, hsa-miR-3689c, hsa-miR-371a-5p, hsa-miR-371b-5p, hsa-miR-372-5p, hsa-miR-373-5p, hsa-miR-3929, hsa-miR-411-5p, hsa-miR-4478, hsa-miR-4649-3p, hsa-miR-4722-5p,
hsa-miR-4728-5p, hsa-miR-4768-3p, hsa-miR-4780, hsa-miR-484, hsa-miR-485-5p, hsa-miR-548ac, hsa-miR-548ae-3p, hsa-miR-548ah-3p, hsa-miR-548ah-5p, hsa-miR-548aj-3p, hsa-miR-548am-3p, hsa-miR-548aq-3p, hsa-miR-548az-5p, hsa-miR-548bb-3p, hsa-miR-548d-3p, hsa-miR-548h-3p, hsa-miR-548j-3p, hsa-miR-548n, hsa-miR-548t-5p, hsa-miR-548x-3p, hsa-miR-548z, hsa-miR-5690, hsa-miR-577, hsa-miR-615-3p, hsa-miR-616-5p,
hsa-miR-623, hsa-miR-665, hsa-miR-6779-5p, hsa-miR-6780a-5p, hsa-miR-6780b-3p, hsa-miR-6785-5p, hsa-miR-6788-5p, hsa-miR-6799-5p, hsa-miR-6808-5p, hsa-miR-6866-3p, hsa-miR-6883-5p, hsa-miR-6884-5p, hsa-miR-6888-3p, hsa-miR-6893-5p, hsa-miR-7106-5p, hsa-miR-7160-5p, hsa-miR-7977, hsa-miR-887-5p, hsa-miR-890, hsa-miR-940
